Gene set: SNU1197 LARGE INTESTINE
Species: Homo sapiens
Database: Enrichr library Cancer Cell Line Encyclopedia
Set type: genes highly expressed in a cancer cell line relative to other lines
Resource: https://portals.broadinstitute.org/ccle/home

Genes (78):
- KLK7 (kallikrein related peptidase 7)
- ROBO4 (roundabout guidance receptor 4)
- ADAMTS14 (ADAM metallopeptidase with thrombospondin type 1 motif 14)
- CST7 (cystatin F)
- KRT6B (keratin 6B)
- ZBP1 (Z-DNA binding protein 1)
- SLC6A20 (solute carrier family 6 member 20)
- NR1D1 (nuclear receptor subfamily 1 group D member 1)
- CALB1 (calbindin 1)
- C4BPB (complement component 4 binding protein beta)
- IGFL1 (IGF like family member 1)
- KRT23 (keratin 23)
- HDAC9 (histone deacetylase 9)
- ATG9B (autophagy related 9B)
- RTEL1 (regulator of telomere elongation helicase 1)
- KRTAP2-4 (keratin associated protein 2-4)
- IL23A (interleukin 23 subunit alpha)
- KRTAP3-2 (keratin associated protein 3-2)
- LOC100505839
- VNN1 (vanin 1)
- KRT20 (keratin 20)
- LINC00113 (long independently transcribed non-coding RNA 113)
- WFDC10B (WAP four-disulfide core domain 10B)
- NTSR1 (neurotensin receptor 1)
- KRTAP2-2 (keratin associated protein 2-2)
- BATF2 (basic leucine zipper ATF-like transcription factor 2)
- C15orf62 (chromosome 15 open reading frame 62)
- DNTTIP1 (deoxynucleotidyltransferase terminal interacting protein 1)
- SPDYA (speedy/RINGO cell cycle regulator family member A)
- DNAH12 (dynein axonemal heavy chain 12)
- ATP8A2 (ATPase phospholipid transporting 8A2)
- KRT12 (keratin 12)
- LINC02912 (long independently transcribed non-coding RNA 2912)
- STYXL2 (serine/threonine/tyrosine interacting like 2)
- SH3TC2 (SH3 domain and tetratricopeptide repeats 2)
- NT5DC4 (5'-nucleotidase domain containing 4)
- TH (tyrosine hydroxylase)
- KRTAP3-3 (keratin associated protein 3-3)
- RNF39 (ring finger protein 39)
- FUT2 (fucosyltransferase 2 (H blood group))
- TMEM51-AS1 (TMEM51 antisense RNA 1)
- COX6B2 (cytochrome c oxidase subunit 6B2)
- LEMD1 (LEM domain containing 1)
- KRTAP4-1 (keratin associated protein 4-1)
- SLCO1B1 (solute carrier organic anion transporter family member 1B1)
- MELTF (melanotransferrin)
- FGF19 (fibroblast growth factor 19)
- MUC13 (mucin 13, cell surface associated)
- KRTAP2-1 (keratin associated protein 2-1)
- SPON1 (spondin 1)
- RPTN (repetin)
- SLC26A9 (solute carrier family 26 member 9)
- KRTAP1-3 (keratin associated protein 1-3)
- ADAM8 (ADAM metallopeptidase domain 8)
- TCHH (trichohyalin)
- CSF2 (colony stimulating factor 2)
- PADI1 (peptidyl arginine deiminase 1)
- BCL2L15 (BCL2 like 15)
- XK (X-linked Kx blood group antigen, Kell and VPS13A binding protein)
- HOXB8 (homeobox B8)
- IFNL2 (interferon lambda 2)
- KRTAP3-1 (keratin associated protein 3-1)
- KRTAP1-1 (keratin associated protein 1-1)
- ANO2 (anoctamin 2)
- ZBED2 (zinc finger BED-type containing 2)
- LSAMP-AS1 (LSAMP antisense RNA 1)
- SAP30BP (SAP30 binding protein)
- TICAM1 (TIR domain containing adaptor molecule 1)
- PLEKHM1 (pleckstrin homology and RUN domain containing M1)
- IFNL1 (interferon lambda 1)
- MUC4 (mucin 4, cell surface associated)
- LINC01558 (long intergenic non-protein coding RNA 1558)
- LINC00460 (long independently transcribed non-coding RNA 460)
- LOC100506484
- SERPINB9P1 (serpin family B member 9 pseudogene 1)
- KLK6 (kallikrein related peptidase 6)
- KLK8 (kallikrein related peptidase 8)
- CIMIP1 (ciliary microtubule inner protein 1)
